DNA geometric change
Saccharomyces cerevisiae S288C, Gene Ontology annotations

The process in which a transformation is induced in the geometry of a DNA double helix, resulting in a change in twist, writhe, or both, but with no change in linking number. Includes the unwinding of double-stranded DNA by helicases.

Identifier: GO:0032392
Parent terms: is a DNA conformation change
Aspect: biological process
Evidence codes: IDA direct assay; IMP mutant phenotype

Genes annotated directly (2):
- RAD54 (DNA-dependent ATPase RAD54): involved in, IDA PMID:10506208
- RDH54 (DNA-dependent ATPase RDH54): involved in, IDA PMID:10970884; IDA PMID:16831867; IMP PMID:16831867
